Set: MATURITY-ONSET DIABETES OF THE YOUNG, TYPE 3 (disorder)
Species: Homo sapiens
Database: Enrichr library DisGeNET
Set type: genes associated with a disease
Resource: https://www.disgenet.org

Genes (10):
- GCG (glucagon)
- GCK (glucokinase)
- APOM (apolipoprotein M)
- TTR (transthyretin)
- IGF1 (insulin like growth factor 1)
- PSMD9 (proteasome 26S subunit, non-ATPase 9)
- SGCG (sarcoglycan gamma)
- TCF7 (transcription factor 7)
- HNF4A (hepatocyte nuclear factor 4 alpha)
- HNF1A (HNF1 homeobox A)
